Ubtf
Mus musculus, miEAA, miRTarBase mature

microRNAs (20):
- mmu-miR-17-5p
- mmu-miR-181a-5p
- mmu-miR-207
- mmu-miR-210-3p
- mmu-miR-342-3p
- mmu-miR-344g-3p
- mmu-miR-3473c
- mmu-miR-377-3p
- mmu-miR-466d-5p
- mmu-miR-466h-5p
- mmu-miR-466i-5p
- mmu-miR-466j
- mmu-miR-466k
- mmu-miR-466l-5p
- mmu-miR-466m-5p
- mmu-miR-466n-5p
- mmu-miR-484
- mmu-miR-669h-3p
- mmu-miR-669k-3p
- mmu-miR-669m-5p
